TSHZ1 (teashirt zinc finger homeobox 1)
Homo sapiens, ChIP-Atlas target genes

Method: ChIP-seq peaks within 5 kb of the transcription start site, averaged over public experiments; at most 1,000 genes are listed

Genes ranked by mean peak score (1000):
ZNF595, MTRNR2L1, GTPBP6, FRG2C, DUX4, GPR84, AMD1, CDK19, COL23A1, OPLAH, FZD5, GBA1, RANGRF, SPATA9, RHOBTB3, CANT1, FRG2, LOC102724652, CRYAA, LCORL, AXDND1, CFLAR, C3orf86P, AGTPBP1, NDUFAB1,
EPS15, TMEM245, MAP1LC3B, FBXO31, STAT6, ZNF367, TMEM164, UAP1L1, SAPCD2, CALCOCO2, VIPR2, PLAAT4, CREM, PAXBP1, CXCL2, TRAF3IP2, TES, TEX19, TMEM247, MAP1LC3B2, SYBU, ZNF503, FBXO11, BRWD1, NAGLU,
BAHCC1, SEC24C, CNOT3, PACSIN2, PKNOX1, OPRL1, LKAAEAR1, ERAP1, MTRNR2L2, MSH3, DHFR, CAMKK1, ZAP70, PRSS41, RUNX1, SLC9D1, DCUN1D2, WDR74, HOXB9, CCDC200, TLE1, DLX4, TSHZ2, NR2F1, STRIP1,
GTF3C6, NCAM1, POLR2J3, LZTS1, MTF2, NDUFS3, KBTBD4, BLOC1S6, LIG3, ZNF790, USP17L22, USP17L20, SIM1, TGIF1, CASC3, NPDC1, ENTPD2, C10orf95, ZSCAN31, ZKSCAN3, YPEL3, TBX6, KDM4B, IL17F, NDUFS7,
GUK1, TMEM205, RAB3D, CCDC159, HOXB13, CLPX, MCM7, AP4M1, TMEM107, NPAS4, GPR137, TRMO, ARID3B, P2RX1, DISC1, CENPC, EPB41L3, KLRC2, SPDYE14, SPDYE10, NUF2, RP1L1, HBP1, AP2B1, CHRNA9,
ZNF529, WASF2, SPAG9, SAFB2, SAFB, OR5K2, NME1-NME2, NME1, NCOA5, CPN2, STX16, ATG9B, ABCB8, RASSF9, TMBIM6, HEXIM1, CYP4F11, ZNF608, RABGAP1L, CARD8, ZNF382, FCMR, EPB41, ZNF829, ZNF568,
POU3F3, VPS33A, TTC1, EIF2B3, ZNF555, TSLIG1, RBBP4, CDC14B, SMG7, ST6GALNAC2, TLX1, LINGO1, SIX2, RBM42, HCFC2, GLT8D2, FRA10AC1, TSPAN3, PAFAH2, ZNF571, ZNF540, LIMK1, LY6K, LRP6, GSG1,
ABLIM1, WTAP, SOD2, PRKAR1A, MAMDC2, IKBKB, RAB11B, GMPR, USP9X, SIRT2, PHF23, NFKBIB, KDM5C, GABARAP, AMN1, HOXB5, HOXB3, ZFAND6, IRX5, CRNDE, PPIP5K2, GIN1, SSBP2, DUSP14, ZNF335,
BCL3, ITFG2, BDH1, ZFP64, MDM2, XXYLT1, BCAS3, ZFP30, PKNOX2, TPD52, SMAP2, GABARAPL1, ITGB3BP, EFCAB7, BAIAP2, TBL1X, SEMA6D, TIPRL, LAMP1, ARID1A, ZBED1, RRAS2, DHRSX, PPP5C, NFIB,
HEMK2, KCNAB3, HEXA, HES1, CNTROB, PTGR3, TSHZ1, ARFGEF2, SNAPC5, CIC, CGA, TNIK, DHX40, H4C15, H4C14, KDM6B, SPPL3, STX18, ACP6, ZNF260, RPL37, OBSL1, INHA, TMEM248, KIF5C,
COL6A1, CCDC97, ZG16, MRTFA, TTI2, ECE1, CBFA2T2, ZNF527, IPO4, VPS29, RAD9B, NCOA7, FDPS, SPSB1, GLI3, FBXW7, NRSN2, BCL9, MAP3K14, ARHGAP29, ZNF566, ROBO1, RCAN1, YJU2B, SLAMF1,
HOXA9, CATSPERG, RPS7, RNF43, NACA, PLEC, PARP10, JMJD1C, RBFOX2, QSER1, TOP3B, GTPBP3, ANO8, ZNF850, TYW2, INTU, TBX18, STK24, CFAP20, RPS29, TNFAIP8, SMARCD2, LZTR1, ZNF253, KDM7A,
CHD4, MED23, LAMC1, SLC7A2, SEC14L1, PLA2G6, ABR, ZNF383, COPS7A, STAT3, RASA4B, ING3, ATP5F1E, TXNRD1, CDON, C6orf89, RBBP5, POLG, MAF, NUBP1, BACH1, ERBB3, KIAA0319, INTS12, GSTCD,
HMGA2, CCNI, AURKAIP1, TMEM278, PYGB, OTULINL, ANKRD65, TBC1D10B, MYL11, CD55, ARHGEF1, FYN, LEP, BSPRY, SMG8, UBR4, EXOC3L4, ATAD2, ZNF585A, TBC1D22A, ETS2, SGCA, DMAP1, CHUK, C20orf204,
ADPGK, PLD3, C19orf47, SMAD1, LGR6, HOXC5, ZBTB45, SPAAR, RAPGEF2, PROZ, UCHL5, TRIP4, RO60, HOXC4, XRCC1, PINLYP, SKAP2, LGALS8, AP3S2, WHR1, SQSTM1, SPRED1, NOL8, DXO, CENPP,
ARID5B, PIK3R3, TRIB1, CCAR2, C8orf58, MMP20, EYA1, ADGRG1, TRMT2A, RANBP1, CACHD1, TNNC1, POC5, NISCH, LRIG3, ILF3, MEX3B, SYCP2L, GCM2, C1S, WSCD1, TLE3, IGDCC4, ATP7B, ALG11,
PTPN1, NAGK, HMGN4, HAPLN2, CDKN1A, TFPT, PRPF31, LRRC59, BRPF1, NLGN3, DDAH1, CCN1, WASHC2A, TPM3, TBC1D19, TMEM242, SLC25A53, PIP5KL1, TMEM79, SMG5, HAUS5, H4C3, H1-6, TRIM10, STX6,
DYRK1A, CZIB, CCNG2, BCL10, STX4, NUDT18, TUBB2B, PIK3CB, GABPB2, NTN5, ZNF92, TAGLN2, DUSP6, SLC37A3, TBC1D9, SMAD3, ZBTB40, STK40, PCSK1N, MDGA1, LRRC20, MRPL40, HIRA, RNF139, CLASP2,
ZNF793, RHOD, LOC112694756, RPL27, KLHL12, IRF6, STK32C, PEX3, LRRC27, ADAT2, ZMPSTE24, WASHC2C, PMVK, IRF2BP2, EIF2D, VTN, SARM1, ELAVL2, UBA3, TMEM259, PXK, LOC101928764, CNN2, ARL6IP5, STX12,
DUSP1, CPD, BORCS7, RIC8B, REXO4, HES4, ADAMTS13, SSBP1, AJUBA, UBE2Q1, TEX46, SYNCRIP, NFIX, MCOLN1, LRFN3, KDM1A, GTF2H2C_2, GTF2H2, ACTN4, PCBP2, BAG6, APOM, TCF3, SERTAD4, RELT,
MARCHF8, PRSS36, GID4, ATPAF2, TPR, TOMM20, ODR4, ITPKC, COQ8B, PIM1, LAMA3, VPS4A, USP30, SRFBP1, NTNG2, KPNB1, IGF2BP3, MAP4, HAGH, FAHD1, C1orf21, ZNF688, PBX3, JOSD1, GTPBP1,
DSTYK, SIRT4, MICALL1, MAPRE2, CTSK, SOBP, PSMD8, SIRT6, POGLUT2, PITHD1, HNRNPH2, FOXJ3, BIVM, ATP9B, ANKRD24, ZNF281, SOX8, MARK1, LMF1, HROB, FZD1, ETV4, CLTC, YARS1, SLC26A9,
SARS1, S100PBP, PPIL2, KCNMA1, ZNF430, PFDN2, NIT1, MTO1, ARNT, ZSWIM4, MTMR11, IGFBP5, COQ7, C14orf93, MYPN, MAP3K7CL, LSM10, CCT8, TBC1D12, SPTSSA, MME, HPN, CDIP1, SRSF11, MEF2D,
CHST6, NPM3, NIM1K, GNB2, FGF8, CDC42EP4, TUBB, MDC1, HECA, CFAP298-TCP10L, CFAP298, BSDC1, ZNF726, RAB5IF, KMT2E, SPACA6, DPF1, SMOC1, PAPSS2, NUDT9, NOTCH2NLB, MED21, DDX3X, ALG10B, ZNF280D,
UBE2F, LOC105372440, HSPE1-MOB4, HSPE1, HSPD1, GZF1, DPY19L4, ATXN2L, ANGEL1, ADAT1, ACP4, KLHL32, ECH1, DHRS3, ANP32E, SLC2A12, PPP5D1P, PAK1, NOL12, MYL6, CALM3, SNAP25, RAD9A, MVK, MRPL39,
GOSR2, DCLK1, MTRFR, ZNF227, C2CD5, ATF3, ARG2, ZNF292, TGFB3, TACO1, NDUFB3, KAT8, IFT43, HYCC2, XAB2, WNT7B, TNFSF9, PCP2, PARP2, KRT75, GAGE1, CREB5, ADARB1, SERPIND1, METTL9,
MCOLN3, EPHB1, RTTN, R3HCC1, EDC3, USP32, S100A2, NDUFA2, IK, EVPL, CNIH3, TAOK3, SUDS3, SETD7, PPY, MDM4, EFNA1, CCDC198, SPMIP3, AFF1, UHMK1, RCAN2, NUP188, DOLK, DLL3,
ZNF443, TRDMT1, SLC24A1, NECAB2, INTS14, DUS3L, DCAF8, CSGALNACT1, ZCCHC24, XPO5, SLC11A2, POLH, PCNX2, MAP3K3, MAN2C1, C20orf202, AVPI1, ZNF165, VWA7, UBE2L3, UBE2I, SLC4A8, RBL1, PRC1, LUC7L,
GSR, GALNT6, FAM234A, CACNB4, C12orf43, ZNF674, ZNF593, MRPS31, MAGOHB, KAT6A, DAPK1, C1orf232, ZNF345, ZNF284, TDRKH, SNAP47, LSR, JMJD4, SLX9, ZFX, TUT1, TPCN1, TEFM, PNPLA8, NOL6,
EMX2, CXXC4, ZER1, WDR62, THAP8, RGMA, RAI14, AHDC1, ZNF331, SECISBP2L, PPP4R3A, OPA1, NOP16, MRPS14, HIGD2A, CAPNS1, TMEM14B, RNF187, GTF3C5, GGT1, BRD7, BAMBI, ASB5, ARID5A, ZNF585B,
TOR1AIP2, TOR1AIP1, LRRN3, LBX1, DCP1A, TIAM2, SPRY1, RORC, PDE4A, NOTCH2NLA, MAPKAPK5, MAPK1IP1L, FAM76B, FAM20C, CYTH1, CEP57, C2CD4D, ARHGAP28, ZNF564, YY1AP1, TMEM222, TMEM121B, TCF7L2, NOTCH2, KRABD3,
DAP3, C3, ASNSD1, ASDURF, ZKSCAN8, SLC35E2B, RRM1, POLR3B, HP1BP3, FANCD2, TRAPPC9, MITD1, MAZ, DNAJB12, CTNNB1, CLK4, CFP, CAPN2, AUNIP, ZNFX1, ZNF629, VIM, PSG9, NR2F2, MFAP3,
KAT5, HKDC1, GAGE2C, GAGE2B, GAGE2A, FAM114A2, BCR, RND1, MEF2A, LPCAT3, JPH2, HIBADH, CRYM, CDK12, RIMOC1, ANGPT2, ZNF799, VPS26C, TMEM101, FOXJ1, CIZ1, ZNF565, ZNF146, RRP15, RAD52,
MYO3A, LRCH4, IRAK1BP1, INTS10, HERPUD1, FOXL1, FBXO24, EPHA3, CHMP1B, WDR36, UIMC1, TMEM168, TLCD5, SSTR4, RPS11, PRDM6, PEAK1, NOC3L, MARCHF4, HMG20A, HINT3, GTF2H4, DCP1B, ARHGAP5, ZNF76,
WSB1, SPRED2, SLC35B1, SIAH1, SEC11A, NCBP3, EPRS1, DIAPH1, BICC1, AHCYL1, ADGRL1, ZNF106, ZMYM3, SNAP23, SKIDA1, SAR1B, PGS1, PAF1, KMT2D, JUN, AARS2, USP36, PTPRU, ME1, DHDDS,
CALHM4, ARRB2, ANKRD1, TOB2, RRN3, PREX2, PALLD, NOTCH2NLC, ZNF827, VGLL4, TBL3, RPL5, RAC1, KCNB1, GLYCTK, GET1, AKTIP, ZNF408, SHOC2, RHOBTB1, PRRT4, MRPL27, MAFA, KDM5A, INAVA,
GABARAPL2, EME1, DNAJB4, CCDC77, BBIP1, ARHGAP1, TFAP2A, RAB5A, NR1H2, LZTS3, ICE1, EFHB, DOCK3, DHX8, CMTR1, ABHD2, UTP11, SLC30A10, RIN3, RBSN, NFATC2IP, MYL12B, MSANTD4, IBA57, DHRS4,
ABT1, WASHC5, ULBP1, TXLNB, NSMCE2, DLC1, COA8, BAG5, SURF6, SPATA2L, RNF150, PROSER3, MXRA7, IQCH, HSPB6, HPS5, GTF2H1, CNOT6L, CLDN4, CCDC61, AAGAB, VMAC, SLC44A1, RMND1, PLXDC1,
PDE8A, PAX6, NDUFA11, MICU1, LUC7L2, KCNK1, INKA2, GPAM, FMC1-LUC7L2, FMC1, DDX20, COPS7B, ATG101, DCPH1, TUFM, TMEM255A, SHOX2, SH2B1, RSRC1, MRPL4, KDM8, COG3, CHD1, BNIP1, ZCCHC3,
UBB, THAP4, SLC7A5, SF3A3, SCARB1, PARVB, NOL7, MEMO1, LYPD5, KMT2B, KANSL3, GADD45A, FER1L5, FAM53C, E4F1, DTX4, COMMD4, CLDN7, CDC25C, BBS5, ZNF521, USP54, TMEM141, SNCAIP, PLPPR2
